Organism: Homo sapiens
Source: Enrichr library Rummagene transcription factors
Set type: gene sets mined from supplementary tables of open-access papers
Resource: https://rummagene.com/

Genes (188):
ATOH8, PLA2G7, PTPRM, SERPINI1, APELA, SLC4A10, BHLHA15, CTTNBP2, TMPRSS2, ALX4, RGL3, EMP1, TUBA3D, CPED1, REEP2, SLCO2A1, ELF5, FAM229B, SOBP, WNT2, CRYM, GPR85, COL4A3, TFRC, ADTRP,
CPA6, DRAM1, CCDC160, ELMO1, SLC45A2, CCNG2, RFPL3, PFKFB2, NCAPD3, KRT15, ORM1, ORM2, ADGRG6, ANKRD22, NR4A2, ST7, LUZP2, ZNF385B, PGC, KRT14, YPEL3, GNB4, ATP2B4, MCAM, SEMA3G,
RBM24, TLCD5, RFPL2, WNT10B, RTN1, AFF3, NECTIN4, DDIT4, AFP, NPR1, SYTL2, LAMA1, SLC30A10, TSPAN5, SULT1C4, CDC14A, MYO1E, SLC2A3, COL14A1, FOXO4, TNFRSF10D, NFATC4, SLC3A1, SLC2A14, GPR75,
MAF, SYTL5, MED12L, TRIB2, CCDC83, WWTR1, FKBP5, MAN1A1, H2AJ, TMEM59L, ASZ1, SH3BGR, CPNE8, TESPA1, DISP2, PLA2G4D, GNG2, SLC5A1, IYD, PLK2, KLHL24, EDN2, SALL2, CA8, UMODL1,
NRIP3, ABCA1, TNFRSF10A, TRIB1, MB, LMNTD1, TTR, SP110, PDZRN4, LRRN1, DOCK11, LYPD6B, TCP11L2, SLC5A4, COL17A1, PKIB, CTSF, PARP8, SESN1, INHBA, LAMC2, PLEKHS1, POU2F3, PBXIP1, PPFIA2,
ST18, ADGRF5, PLA2G4E, ZBP1, GNE, SLC13A2, NNMT, VPS26B, NIPSNAP3B, CDK6, EAF2, TPM2, HIPK2, GRAMD1C, SI, GPRC5D, ADGRF1, LUM, SLC4A4, SDK1, RFPL4A, SNAI2, ASS1, SULT1C3, TNFRSF10C,
FNDC11, ATOH1, TDRD6, BEX4, LIPM, DACH1, MXI1, DUSP5, SLAMF9, RFPL1, MDGA1, PLA2G5, ALDH1A3, EMID1, PPP1R1A, PLOD2, ALB, CALCOCO1, SLC2A5, LTBP1, HK2, NIPSNAP3A, IHH, TMEM45A, SELENBP1,
FREM2, TXNRD2, ROS1, STEAP4, MGP, PIK3IP1, BEAN1, HOXC9, STARD4, TNFRSF10B, RFPL4AL1, TUBA3C, BASP1

Gene set: PMC9942993-pone.0281645.s002.xlsx-AR-as non-adaptive-ENSEMBL AR
Study: PMC9942993
